# otic placode development

Organism: Mus musculus
Source: Gene Ontology annotations
Aspect: biological process
Evidence codes: IMP mutant phenotype

The process whose specific outcome is the progression of an otic placode over time, from its formation to the mature structure.

Genes annotated directly (2):
- Nrp1 (neuropilin 1): involved in, IMP PMID:18356247
- Foxi3 (forkhead box I3): involved in, IMP PMID:26550799

Identifier: GO:1905040
Synonyms: placoda otica development
Parent terms: is a ectodermal placode development
